Organism: Homo sapiens
Source: DSigDB
Evidence: text mining of abstracts

Genes named with it (37):
- ABCA1 (ATP binding cassette subfamily A member 1): PMID 21787858, 22432009, 24321857, 23042098, 23079083, 23079083
- ACSM3 (acyl-CoA synthetase medium chain family member 3): PMID 23277490, 22573037, 24811167, 21106707, 22895144, 20557369
- ATF3 (activating transcription factor 3): PMID 20022965, 23593480, 24991768, 20571063, 20571063
- BBC3 (BCL2 binding component 3): PMID 23283967, 21690328, 23538030, 22373735, 24481451, 24034452
- BCL2 (BCL2 apoptosis regulator): PMID 23991648, 22685405, 22466256, 23283967, 25057207, 21145478
- BCL2L1 (BCL2 like 1): PMID 22506026, 21113147, 22703841, 22380599, 19665451, 22024133
- BCL2L2 (BCL2 like 2): PMID 24622325, 20179162, 21918390, 22875003, 23213401, 22081075
- CASP3 (caspase 3): PMID 22084907, 23166866, 20640889, 21468686, 21415220, 24800741
- CASP8 (caspase 8): PMID 24213561, 20020498, 23740602, 22759968, 20019748, 21355080
- CASP9 (caspase 9): PMID 22245142, 20020498, 24891300, 22759968, 22293409, 21861192
- CDK4 (cyclin dependent kinase 4): PMID 22718837, 22718837, 21163929, 22190866, 23533654
- CDT1 (chromatin licensing and DNA replication factor 1): PMID 22262176, 20591651, 24074238, 21205074, 22924417, 21345989
- CEBPZ (CCAAT enhancer binding protein zeta): PMID 23916707, 20555361, 22238639, 22080570, 20482802, 20022965
- CKAP4 (cytoskeleton associated protein 4): PMID 20403333, 20818419, 23589895, 21930790, 21367858
- CYCS (cytochrome c, somatic): PMID 21041309, 20085765, 22506026, 24398670, 23284992, 22785021
- DECR1 (2,4-dienoyl-CoA reductase 1): PMID 21282602, 23279187, 24657749, 23684536, 22798393, 24792472
- ELF3 (E74 like ETS transcription factor 3): PMID 23538030, 23740602, 20227389, 22190866, 24099795, 20974006
- EPHB2 (EPH receptor B2): PMID 20802529, 24321857, 23042098, 23798675, 23546588, 20974006
- GINS1 (GINS complex subunit 1): PMID 20403333, 23365256, 21350558, 21350558, 21214929, 21214929
- IFIH1 (interferon induced with helicase C domain 1): PMID 24999841, 24727952, 21698224, 21698224, 22280162, 22198151
- IFNA1 (interferon alpha 1): PMID 21742363, 21816905, 21698224, 22090144, 22198151
- INS (insulin): PMID 22519592, 19959756, 23516571, 24927749, 20599741, 23686163
- MCL1 (MCL1 apoptosis regulator, BCL2 family member): PMID 21395401, 22920569, 22466256, 23916707, 23283967, 24525728
- MYC (MYC proto-oncogene, bHLH transcription factor): PMID 21353614, 21961992, 24002658, 24002658, 22216287, 21350558
- NSG1 (neuronal vesicle trafficking associated 1): PMID 20199216, 22430213, 24573322, 21110788, 21969549, 23665218
- PAK3 (p21 (RAC1) activated kinase 3): PMID 21841135, 23497256, 24129240, 23811199, 21205074, 21350558
- PARP2 (poly(ADP-ribose) polymerase 2): PMID 23678004, 21415220, 24891300, 22411899, 24741074, 24239893
- PLAU (plasminogen activator, urokinase): PMID 23284992, 20022965, 23593480, 20571063, 21911456
- POLD4 (DNA polymerase delta 4, accessory subunit): PMID 21106525, 21595016, 22432009, 23079083, 22589437
- RNASEH2A (ribonuclease H2 subunit A): PMID 23686163, 23593480, 22435666, 23247046, 23247046, 23079083
- ROS1 (ROS proto-oncogene 1, receptor tyrosine kinase): PMID 22372875, 23684536, 21861192, 21516346, 21486225
- TLR3 (toll like receptor 3): PMID 21674051, 20019748, 22198151, 22198151, 21367858, 21367858
- TNFRSF10B (TNF receptor superfamily member 10b): PMID 24927749, 20599741, 21114963, 21200141, 21214929, 20974006
- TNFSF10 (TNF superfamily member 10): PMID 21525171, 21113147, 24999841, 20640889, 24727952, 21459798
- TP53 (tumor protein p53): PMID 20199216, 20950325, 22002055, 23678004, 22430213, 23612976
- TP73 (tumor protein p73): PMID 22002055, 24030633, 20160496, 20818419, 20591651, 22718761
- TSC1 (TSC complex subunit 1): PMID 21415220, 20395210, 21205074, 21200141, 23317647

Compound: 2-Naphthoxyacetic acid
